Disease: hypertrophic cardiomyopathy 6
Species: Rattus norvegicus
Database: Alliance of Genome Resources disease annotations
Description: A familial hypertrophic cardiomyopathy that has material basis in heterozygous mutation in the gene encoding the gamma-2 regulatory subunit of AMP-activated protein kinase (PRKAG2).
Identifier: DOID:0110312
Synonyms: CMH6; familial hypertrophic cardiomyopathy 6; PRKAG2-related cardiomyopathy
Parent terms: is a familial hypertrophic cardiomyopathy
Evidence codes: IEA electronic annotation

Associated genes (1):
- Prkag2 (protein kinase AMP-activated non-catalytic subunit gamma 2): implicated via orthology, IEA based on PRKAG2 (Hsa)
